GO term: GARP complex
Species: Drosophila melanogaster
Database: Gene Ontology annotations
Description: A quatrefoil tethering complex required for retrograde traffic from the early endosome back to the late Golgi and biogenesis of cytoplasmic vesicles.
Identifier: GO:0000938
Synonyms: Golgi associated retrograde protein complex; VFT tethering complex; Vps fifty three tethering complex
Parent terms: is a vesicle tethering complex; part of Golgi apparatus; part of cytoplasmic vesicle
Aspect: cellular component
Evidence codes: IBA biological aspect of ancestor; IDA direct assay; IEA electronic annotation; ISS sequence or structural similarity; NAS non-traceable author statement

Genes annotated directly (5):
- Vps52 (Vacuolar protein sorting 52): part of, IDA PMID:25795912; NAS PMID:25795912; IBA
- Vps50 (Vacuolar protein sorting 50): part of, IDA PMID:25453831; NAS PMID:25453831
- Vps51 (Vacuolar protein sorting 51): part of, NAS PMID:25453831; NAS PMID:25795912; ISS; IBA
- scat (scattered): part of, NAS PMID:25453831; IDA PMID:25795912; NAS PMID:25795912; IEA; 2 more
- Vps53 (Vacuolar protein sorting 53): part of, NAS PMID:25453831; NAS PMID:25795912; IEA; ISS; 1 more
